Disease: hereditary motor and sensory neuropathy type 6
Species: Homo sapiens
Database: GenCC gene-disease validity submissions
Identifier: MONDO:0019551

Genes (2):
- MFN2 (mitofusin 2): supportive (autosomal dominant, Orphanet) PMID:16437557
- SLC25A46 (solute carrier family 25 member 46): supportive (autosomal dominant, Orphanet) PMID:26168012
